GOBP_REGULATION_OF_PROTEIN_LOCALIZATION_TO_SYNAPSE
Homo sapiens, MSigDB 2026.2.Hs, GO biological process

regulation of protein localization to synapse

Exact source: GO:1902473

Members (27):
RAP1A, GPC6, DAG1, OLFM1, ARHGAP44, NETO1, VPS26B, DLG1, MAPT, GRIPAP1, IQSEC2, GHSR, GABARAP, WNT7A, MAP2K1, WNT5A, DVL1, GPC4, TMEM108, TRAF6, NLGN2, NETO2, OGT, ADAM10, HRAS,
ABHD17B, EPB41L3
